negative regulation of beige fat cell differentiation
Mus musculus, Gene Ontology annotations

Any process that stops, prevents or reduces the frequency, rate or extent of beige fat cell differentiation.

Identifier: GO:0160276
Parent terms: is a negative regulation of fat cell differentiation
Regulates: negatively regulates beige fat cell differentiation
Aspect: biological process
Evidence codes: IDA direct assay

Genes annotated directly (1):
- Appbp2 (amyloid beta precursor protein binding protein 2): involved in, IDA PMID:35978186
